Organism: Homo sapiens
Source: Enrichr library DisGeNET
Set type: genes associated with a disease
Resource: https://www.disgenet.org

Genes (18):
- LYST (lysosomal trafficking regulator)
- MLPH (melanophilin)
- MITF (melanocyte inducing transcription factor)
- KRT71 (keratin 71)
- PAH (phenylalanine hydroxylase)
- LIPH (lipase H)
- SLC45A2 (solute carrier family 45 member 2)
- MYO5A (myosin VA)
- LAMTOR2 (late endosomal/lysosomal adaptor, MAPK and MTOR activator 2)
- ATM (ATM serine/threonine kinase)
- KRT25 (keratin 25)
- TYR (tyrosinase)
- CTNS (cystinosin, lysosomal cystine transporter)
- RAB27A (RAB27A, member RAS oncogene family)
- LPAR6 (lysophosphatidic acid receptor 6)
- KRT74 (keratin 74)
- SOX10 (SRY-box transcription factor 10)
- ATP7A (ATPase copper transporting alpha)

Gene list: Hypopigmentation of hair
